# fosphenytoin pharmacodynamics pathway

Organism: Rattus norvegicus
Source: Rat Genome Database Pathway Ontology annotations
Evidence codes: ISO sequence orthology

The pathway of fosphenytoin-target interaction and of the biochemical or physiological responses to drug. Fosphenytoin is a water-soluble phenytoin prodrug used for the treatment of epilepsy. Genetic variations can cause differences in the response of the organism to the drug.

Genes annotated directly: ISO from SMPDB (59):
- Abcc8 (ATP binding cassette subfamily C member 8)
- Abcc9 (ATP binding cassette subfamily C member 9)
- Adrb1 (adrenoceptor beta 1)
- Agtr1a (angiotensin II receptor, type 1a)
- Atp1a1 (ATPase Na+/K+ transporting subunit alpha 1)
- Atp1a2 (ATPase Na+/K+ transporting subunit alpha 2)
- Atp1a3 (ATPase Na+/K+ transporting subunit alpha 3)
- Atp1a4 (ATPase Na+/K+ transporting subunit alpha 4)
- Atp1b1 (ATPase Na+/K+ transporting subunit beta 1)
- Atp1b2 (ATPase Na+/K+ transporting subunit beta 2)
- Atp1b3 (ATPase Na+/K+ transporting subunit beta 3)
- Atp1b4 (ATPase Na+/K+ transporting family member beta 4)
- Atp2a2 (ATPase sarcoplasmic/endoplasmic reticulum Ca2+ transporting 2)
- Cacna1c (calcium voltage-gated channel subunit alpha1 C)
- Cacna1g (calcium voltage-gated channel subunit alpha1 G)
- Cacna1h (calcium voltage-gated channel subunit alpha1 H)
- Cacna2d2 (calcium voltage-gated channel auxiliary subunit alpha2delta 2)
- Cacnb1 (calcium voltage-gated channel auxiliary subunit beta 1)
- Calm1 (calmodulin 1)
- Chrm2 (cholinergic receptor, muscarinic 2)
- Dlg1 (discs large MAGUK scaffold protein 1)
- Fxyd2 (FXYD domain-containing ion transport regulator 2)
- Hcn4 (hyperpolarization activated cyclic nucleotide-gated potassium channel 4)
- Itpr1 (inositol 1,4,5-trisphosphate receptor, type 1)
- Kcna5 (potassium voltage-gated channel subfamily A member 5)
- Kcnd3 (potassium voltage-gated channel subfamily D member 3)
- Kcne1 (potassium voltage-gated channel subfamily E regulatory subunit 1)
- Kcne2 (potassium voltage-gated channel subfamily E regulatory subunit 2)
- Kcnh2 (potassium voltage-gated channel subfamily H member 2)
- Kcnip2 (potassium voltage-gated channel interacting protein 2)
- Kcnj11 (potassium inwardly-rectifying channel, subfamily J, member 11)
- Kcnj2 (potassium inwardly-rectifying channel, subfamily J, member 2)
- Kcnj3 (potassium inwardly-rectifying channel, subfamily J, member 3)
- Kcnj4 (potassium inwardly-rectifying channel, subfamily J, member 4)
- Kcnj5 (potassium inwardly-rectifying channel, subfamily J, member 5)
- Kcnj8 (potassium inwardly-rectifying channel, subfamily J, member 8)
- Kcnk1 (potassium two pore domain channel subfamily K member 1)
- Kcnq1 (potassium voltage-gated channel subfamily Q member 1)
- Mylk (myosin light chain kinase)
- Plcb1 (phospholipase C beta 1)
- Pln (phospholamban)
- Prkaca (protein kinase cAMP-activated catalytic subunit alpha)
- Prkar1a (protein kinase cAMP-dependent type I regulatory subunit alpha)
- Ryr2 (ryanodine receptor 2)
- Scn5a (sodium voltage-gated channel alpha subunit 5)
- Slc8a1 (solute carrier family 8 member A1)
- Snta1 (syntrophin, alpha 1)
- Sntb1 (syntrophin, beta 1)
- Sntb2 (syntrophin, beta 2)
- Tnnc1 (troponin C1, slow skeletal and cardiac type)
- Tnnc2 (troponin C2, fast skeletal type)
- Tnni1 (troponin I1, slow skeletal type)
- Tnni2 (troponin I2, fast skeletal type)
- Tnni3 (troponin I3, cardiac type)
- Tnnt1 (troponin T1, slow skeletal type)
- Tnnt2 (troponin T2, cardiac type)
- Tnnt3 (troponin T3, fast skeletal type)
- Tpm1 (tropomyosin 1)
- Tpm2 (tropomyosin 2)

Identifier: PW:0002298
Parent terms: is a fosphenytoin drug pathway
